Compound: GUANFACINE
Species: Homo sapiens
Database: DSigDB
Evidence: ChEMBL activity

Targets (4):
- EHMT2 (euchromatic histone lysine methyltransferase 2): Potency 12589.3 nM
- CYP3A4 (cytochrome P450 family 3 subfamily A member 4): AC50 12589.2 nM; Potency 12589.3 nM
- CYP2C19 (cytochrome P450 family 2 subfamily C member 19): AC50 251.19 nM; Potency 251.2 nM
- CYP2D6 (cytochrome P450 family 2 subfamily D member 6 (gene/pseudogene)): AC50 125.89 nM; Potency 125.9 nM
